Organism: Homo sapiens
Source: DisGeNET, all sources
Class: Finding

Score 0.1 to 0.3 (114):
BIRC3, ASCL1, KIF1A, BLM, DST, CACNA1S, CAV1, CLCNKB, COL6A1, COL6A2, COL6A3, CTSB, DDC, DKC1, EDN3, FGFR3, FOS, FUCA1, GABRA3, GDNF, HEXB, HINT1, HLA-B, HMBS, HNF4A,
HPGD, IGH, IGHMBP2, IL12B, JAK2, JUP, KCNA1, KCNJ11, KRT1, KRT5, KRT6A, KRT6B, KRT9, KRT14, KRT16, KRT17, LIFR, MAX, MEN1, MPL, PARN, PPARG, MAP2K1, MAP2K2, PRNP,
PSMB8, RET, SCN9A, SDHB, SDHC, SDHD, SLC12A3, SLC18A2, SLCO2A1, SPR, ABCC8, TAT, HNF1A, MLX, TERC, TERT, THPO, TP53, UCP2, VHL, CUL4B, IKBKG, ELP1, CDK13, SERPINB7,
SUCLG1, BCL10, PHOX2B, AIP, CRLF1, PLAA, GNA14, AGPAT2, SRCAP, MALT1, SCN11A, KIF1B, CLCF1, FLRT1, PTPN22, TINF2, BSCL2, FOXP1, SEPSECS, RTEL1, RETREG1, MAGEL2, WRAP53, NOP10, NHP2,
TMEM127, NGLY1, SLURP1, NLRC4, CDH23, KLC2, WNK1, USB1, CTC1, GPR101, LONP2, NLRP3, CAVIN1, KCNJ18

Disease: Hyperhidrosis disorder
UMLS: C0020458
